# ZNF778 (zinc finger protein 778)

Organism: Homo sapiens
Source: ChEA3, GTEx co-expression library
Content: the 300 genes whose expression follows the factor's most closely across GTEx samples

Co-expressed genes (300):
TSR1, RNASEH1, CEBPZ, TYW2, UBIAD1, NUFIP1, UBE3C, PYROXD1, KBTBD4, SPRTN, DNAJC24, PRKAR2A, PLAA, ZNF805, KLHL27, ZSCAN21, ABRAXAS2, MRM3, BRF2, URB2, MCPH1, PCGF6, SMAP1, UTP4, AIMP2,
TWNK, MOCS3, AP4E1, ABCF1, EIF3A, ZNF79, APOOL, PSMC1, SDAD1, EIF2S1, C18orf21, NEU3, ZNF35, KRR1, PTCD1, WAPL, COA7, TNPO3, RRP15, NOP9, PDCD2L, POLR2B, FASTKD2, KPNA6, TIMM23B,
NOL10, WDR3, NOP14, DDX19A, ERCC4, NFATC3, OGFOD1, KPNA1, RIOK2, CBLL1, USP9X, POLR2D, TOX4, CUL2, EIF3C, TRMT6, CPSF2, RPUSD2, RPAP3, DYM, ABCF2, DDX28, UTP15, EEF2KMT, UTP11,
PRPF18, NR2C2, GTPBP8, FASTKD5, CUL4A, KLHL11, ZNF324B, TMEM186, BECN1, ALG11, MED1, ADSL, UBE3A, ZNF264, WDR43, PRMT5, KPNA3, MRPL36, RAD23B, COPS3, PSMD11, PARS2, MMADHC, UFD1, ZCCHC4,
HIF1AN, NAA35, POLR1B, DHX29, CLIP1, NAF1, INTS12, BYSL, USP38, B3GALNT2, CDV3, ADRM1, MAVS, ZW10, METTL22, GPN3, SRFBP1, NAA15, E2F6, TGS1, PHF20, NAA30, TRMT10C, HAT1, ASXL2,
TADA2B, NAA50, KARS1, ZRANB3, TRMT61B, ZNF383, GTPBP4, POLR1A, MEMO1, TFB2M, WDR74, ESCO1, FYTTD1, PSME4, BMS1, PSMD7, KANSL2, SNAP29, RAMAC, PSMC2, FAF1, POLE3, TFIP11, EIF4G1, GNL3L,
CRNKL1, WDCP, C5orf22, TIPRL, POLR3D, ZNF407, NOM1, YME1L1, CDC5L, TIMM29, DNAJC2, CSTF1, DPH2, RRS1, GID4, BCL2L13, LSM12, BLTP3A, GEMIN5, EXOC8, USO1, PSMD12, MYNN, TSTD2, ALKBH3,
GTF2E1, HSPA14, TMEM202-AS1, HECTD1, METTL2A, DHX37, ICE1, SMCR8, KPNA4, NUP88, SENP8, ZBTB6, LTV1, CLPX, USP39, PSMD3, POLR3E, ZKSCAN2, GNL2, IPO7, CSNK2A1, WDR70, STYX, ZNF485, MRPL9,
TBCCD1, L2HGDH, THTPA, ZNF629, KCMF1, TRMT5, MTREX, RWDD2B, ZC3HC1, DNAJC21, NPLOC4, CSDE1, ZNF573, THAP1, PSMD2, RINT1, USF3, THUMPD3, CHAF1B, MRPS16, COX10, UFSP1, ZNF584, SYNC, SPTY2D1,
POLR1F, GLUD1P3, PRKRA, GPN1, LLPH, ZNF16, THRAP3, TRIM32, DHX36, PPP3CC, TATDN1, MED20, SHQ1, TTF1, UBE4A, MED13, SMG1P5, PPP6C, POLR3C, AMOTL1, NOP16, MIOS, ZNF543, ALKBH1, RNF121,
MAPKAPK5, ALKBH8, NSMCE2, ZNG1B, GET4, HOXC10, DNTTIP2, DDX46, LACTB, RIOK1, SLAIN2, EIF3J, INTS5, NRDE2, TMEM11, RPUSD4, MRM2, PDAP1, GEMIN2, TLK2, NEDD1, DCUN1D5, CUL5, SPPL2A, USP34,
PNO1, NOL11, EMC6, HEXIM2, STX17, RGP1, PALB2, EFTUD2, PET117, MRPS18A, TANGO6, DCAF6, HGH1, ANAPC1, RWDD4, METAP2, TTI1, TBK1, CENPL, EFL1, VRK2, MRPS18C, SATL1, GPATCH4, SNORA31B
